Relations of Homo sapiens PFN3 in curated interaction databases, through Pathway Commons

PFN3 interacts with ACTA2 (BioGRID) [PMID 33961781]; ACTB (BioGRID) [PMID 33961781]; ACTBL2 (BioGRID) [PMID 33961781]; ACTC1 (BioGRID) [PMID 33961781]; POTEJ (BioGRID) [PMID 33961781]; TCHHL1 (BioGRID) [PMID 33961781]; TUBA1A (BioGRID) [PMID 33961781]; TUBA3C (BioGRID) [PMID 33961781]; ZNG1A (BioGRID) [PMID 33961781].